Set: MP_PALE_SPLEEN
Species: Mus musculus
Database: MSigDB 2026.2.Mm, Mammalian Phenotype Ontology
Description: spleen lacks normal reddish coloration; often occurs with a bloodless or reduced vasculature condition
Exact source: MP:0009246

Members (6):
- Gata1 (GATA binding protein 1)
- Asah1 (N-acylsphingosine amidohydrolase 1)
- Ifng (interferon gamma)
- Fen1 (flap structure specific endonuclease 1)
- Rasa3 (RAS p21 protein activator 3)
- Alpl (alkaline phosphatase, liver/bone/kidney)
